periderm (part 1 of 2)
Danio rerio, Alliance of Genome Resources curated wild-type expression

The outermost epidermal layer covering the fish at embryonic stages; derived from the EVL and thought to eventually be replaced by the superficial stratum of the epidermis. Sometimes used synonymously with EVL.

Identifier: ZFA:0001185
Parent terms: is a anatomical entity; is a epithelium; part of ectoderm
Aspect: zebrafish anatomy

Genes expressed here (398):
- mbpa: (Gastrula:Shield, RNA in situ); (Gastrula:Germ-ring, RNA in situ); 4 more
- dcn: (Pharyngula:Prim-5, RNA in situ); (Segmentation:20-25 somites, RNA in situ); 1 more
- aif1l: (Segmentation:10-13 somites, RNA in situ); (Segmentation:5-9 somites, RNA in situ); 1 more
- uap1: (Segmentation:5-9 somites, RNA in situ); (Gastrula:75%-epiboly, RNA in situ); 11 more
- evplb: (Segmentation:5-9 somites, RNA in situ); (Segmentation:14-19 somites, RNA in situ); 1 more
- krt4: (Pharyngula:Prim-5, RNA in situ); (Gastrula:50%-epiboly, RNA in situ); 12 more
- lamb1a: (Segmentation:14-19 somites, RNA in situ); (Pharyngula:Prim-5, RNA in situ); 5 more
- ftr83: (Segmentation:26+ somites, RNA in situ); (Segmentation:1-4 somites, RNA in situ); 11 more
- snai2: (Segmentation:26+ somites, RNA in situ); (Segmentation:5-9 somites, RNA in situ); 5 more
- septin9a: (Segmentation:26+ somites, RNA in situ); (Segmentation:20-25 somites, RNA in situ); 2 more
- spint1a: (Segmentation:20-25 somites, RNA in situ); (Segmentation:14-19 somites, RNA in situ); 5 more
- ldlrap1a: (Segmentation:14-19 somites, RNA in situ)
- uox: (Segmentation:14-19 somites, RNA in situ); (Segmentation:1-4 somites, RNA in situ); 2 more
- si:ch211-166a6.5: (Segmentation:1-4 somites, RNA in situ); (Segmentation:20-25 somites, RNA in situ); 11 more
- si:ch211-153b23.5: (Gastrula:90%-epiboly, RNA in situ); (Gastrula:Germ-ring, RNA in situ); 4 more
- gpx4b: (Gastrula:Bud, immunohistochemistry) PMID:26315538
- bmp6 (bone morphogenetic protein 6): (Segmentation:20-25 somites, RNA in situ); (Segmentation:26+ somites, RNA in situ); 2 more
- anxa2a: (Segmentation:1-4 somites, RNA in situ); (Segmentation:5-9 somites, RNA in situ); 1 more
- szl: (Segmentation:1-4 somites, RNA in situ); (Segmentation:5-9 somites, RNA in situ); 1 more
- hsd17b12a: (Segmentation:20-25 somites, RNA in situ); (Pharyngula:Prim-5, RNA in situ); 11 more
- tgm1l4: (Segmentation:5-9 somites, RNA in situ); (Segmentation:1-4 somites, RNA in situ); 2 more
- tpst1: (Segmentation:14-19 somites, RNA in situ); (Segmentation:10-13 somites, RNA in situ); 2 more
- fa2h: (Segmentation:5-9 somites, RNA in situ); (Gastrula:90%-epiboly, RNA in situ); 7 more
- fam222aa: (Segmentation:5-9 somites, RNA in situ); (Segmentation:1-4 somites, RNA in situ); 2 more
- etv5a: (Segmentation:1-4 somites, RNA in situ); (Segmentation:10-13 somites, RNA in situ); 1 more
- sparc: (Pharyngula:Prim-5, RNA in situ); (Segmentation:26+ somites, RNA in situ); 1 more
- gmppb: (Segmentation:20-25 somites, RNA in situ); (Segmentation:1-4 somites, RNA in situ); 5 more
- sdc2: (Segmentation:26+ somites, RNA in situ); (Segmentation:20-25 somites, RNA in situ); 1 more
- dhrs13a.2: (Segmentation:10-13 somites, RNA in situ); (Segmentation:5-9 somites, RNA in situ); 2 more
- dnase1l4.1: (Pharyngula:Prim-5, RNA in situ); (Segmentation:20-25 somites, RNA in situ); 11 more
- stxbp2: (Segmentation:14-19 somites, RNA in situ)
- stk10: (Segmentation:10-13 somites, RNA in situ); (Segmentation:14-19 somites, RNA in situ); 2 more
- gpt2: (Segmentation:14-19 somites, RNA in situ)
- rassf7b: (Gastrula:Germ-ring, RNA in situ); (Gastrula:Shield, RNA in situ); 4 more
- im:7138185: (Segmentation:20-25 somites, RNA in situ); (Pharyngula:Prim-5, RNA in situ); 2 more
- gpc1b: (Segmentation:26+ somites, RNA in situ); (Pharyngula:Prim-5, RNA in situ); 4 more
- ripk4: (Segmentation:1-4 somites, RNA in situ); (Gastrula:90%-epiboly, RNA in situ); 11 more
- klf2b: (Segmentation:26+ somites, RNA in situ); (Pharyngula:Prim-5, RNA in situ); 5 more
- chac1: (Segmentation:5-9 somites, RNA in situ) PMID:31189567
- ikbkg (inhibitor of nuclear factor kappa B kinase regulatory subunit gamma): (Segmentation:14-19 somites, RNA in situ)
- alox12: (Segmentation:1-4 somites, RNA in situ); (Gastrula:Shield, RNA in situ); 11 more
- myo5b: (Gastrula:Germ-ring, RNA in situ); (Segmentation:1-4 somites, RNA in situ); 7 more
- myh9a: (Segmentation:26+ somites, RNA in situ) PMID:23665442
- gjb3: (Segmentation:14-19 somites, RNA in situ); (Segmentation:5-9 somites, RNA in situ); 2 more
- gpd2: (Segmentation:14-19 somites, RNA in situ)
- ftr82 (finTRIM family, member 82): (Segmentation:26+ somites, RNA in situ); (Segmentation:10-13 somites, RNA in situ); 11 more
- ivns1abpa: (Segmentation:14-19 somites, RNA in situ)
- pah: (Pharyngula:Prim-5, RNA in situ); (Segmentation:26+ somites, RNA in situ); 1 more
- src: (Segmentation:14-19 somites, RNA in situ)
- cldn8.2: (Segmentation:1-4 somites, RNA in situ); (Segmentation:5-9 somites, RNA in situ); 11 more
- prdm1a: (Segmentation:20-25 somites, RNA in situ); (Segmentation:1-4 somites, RNA in situ); 5 more
- pdia3 (protein disulfide isomerase family A, member 3): (Segmentation:26+ somites, RNA in situ); (Segmentation:20-25 somites, RNA in situ); 2 more
- itgb1b.2: (Segmentation:5-9 somites, RNA in situ) PMID:25305346
- sulf2a: (Segmentation:14-19 somites, RNA in situ)
- cfl1l: (Gastrula:Shield, RNA in situ); (Segmentation:1-4 somites, RNA in situ); 11 more
- slc3a2b: (Segmentation:5-9 somites, RNA in situ); (Segmentation:14-19 somites, RNA in situ); 1 more
- rhpn2: (Gastrula:90%-epiboly, RNA in situ); (Segmentation:1-4 somites, RNA in situ); 7 more
- sb:cb1091: (Pharyngula:Prim-5, RNA in situ); (Segmentation:14-19 somites, RNA in situ); 2 more
- cst14a.2: (Segmentation:20-25 somites, RNA in situ); (Pharyngula:Prim-5, RNA in situ); 2 more
- pitx3: (Segmentation:5-9 somites, RNA in situ); (Segmentation:1-4 somites, RNA in situ); 2 more
- dlx5a: (Segmentation:5-9 somites, RNA in situ); (Segmentation:14-19 somites, RNA in situ); 2 more
- sb:cb234: (Segmentation:20-25 somites, RNA in situ); (Pharyngula:Prim-5, RNA in situ); 1 more
- krt5: (Segmentation:1-4 somites, RNA in situ); (Segmentation:10-13 somites, RNA in situ); 3 more
- c6.1: (Segmentation:20-25 somites, RNA in situ); (Pharyngula:Prim-5, RNA in situ); 1 more
- gcm2 (GCM transcription factor 2): (Segmentation:5-9 somites, RNA in situ) PMID:15581882; (Segmentation:10-13 somites, RNA in situ) PMID:15581882; 2 more
- fgf8a: (Gastrula:90%-epiboly, RNA in situ); (Gastrula:Bud, RNA in situ); 5 more
- grhl3: (Gastrula:90%-epiboly, RNA in situ); (Segmentation:10-13 somites, RNA in situ) PMID:19757382; 10 more
- sox4a: (Segmentation:14-19 somites, RNA in situ); (Segmentation:10-13 somites, RNA in situ); 2 more
- pim2 (Pim-2 proto-oncogene, serine/threonine kinase): (Segmentation:10-13 somites, RNA in situ); (Segmentation:14-19 somites, RNA in situ); 2 more
- si:ch211-165f21.6: (Gastrula:Shield, RNA in situ); (Segmentation:10-13 somites, RNA in situ); 7 more
- hnrnpaba: (Gastrula:Bud, RNA in situ)
- emx3: (Segmentation:14-19 somites, RNA in situ)
- robo3: (Segmentation:1-4 somites, RNA in situ); (Segmentation:5-9 somites, RNA in situ); 2 more
- dsc2l: (Segmentation:1-4 somites, RNA in situ); (Gastrula:Bud, RNA in situ); 8 more
- fut9b.1: (Segmentation:10-13 somites, RNA in situ); (Gastrula:50%-epiboly, RNA in situ); 8 more
- sox4b: (Pharyngula:Prim-5, RNA in situ); (Segmentation:26+ somites, RNA in situ); 1 more
- ngfb: (Segmentation:1-4 somites, RNA in situ); (Segmentation:10-13 somites, RNA in situ); 2 more
- cfd: (Segmentation:1-4 somites, RNA in situ); (Segmentation:14-19 somites, RNA in situ); 2 more
- nkx1-2a: (Segmentation:5-9 somites, RNA in situ); (Segmentation:10-13 somites, RNA in situ); 1 more
- smoc2: (Segmentation:10-13 somites, RNA in situ); (Pharyngula:Prim-5, RNA in situ); 4 more
- junba: (Segmentation:20-25 somites, RNA in situ); (Pharyngula:Prim-5, RNA in situ); 5 more
- smad6b: (Segmentation:10-13 somites, RNA in situ); (Segmentation:5-9 somites, RNA in situ); 1 more
- gbgt1l4: (Segmentation:10-13 somites, RNA in situ); (Segmentation:26+ somites, RNA in situ); 11 more
- ezrb: (Segmentation:14-19 somites, RNA in situ); (Segmentation:20-25 somites, RNA in situ); 5 more
- ovol1a: (Segmentation:14-19 somites, RNA in situ); (Gastrula:75%-epiboly, RNA in situ); 11 more
- padi2: (Segmentation:1-4 somites, RNA in situ); (Segmentation:14-19 somites, RNA in situ); 5 more
- znf703: (Segmentation:26+ somites, RNA in situ); (Pharyngula:Prim-5, RNA in situ); 1 more
- itgb1b.1: (Segmentation:5-9 somites, RNA in situ) PMID:25305346; (Segmentation:26+ somites, RNA in situ) PMID:25305346
- sp7: (Segmentation:10-13 somites, RNA in situ); (Segmentation:1-4 somites, RNA in situ); 1 more
- baiap2l1a: (Gastrula:Shield, RNA in situ); (Gastrula:90%-epiboly, RNA in situ); 8 more
- smtnl2: (Segmentation:14-19 somites, RNA in situ); (Segmentation:1-4 somites, RNA in situ); 2 more
- thbs3a (thrombospondin 3a): (Segmentation:14-19 somites, RNA in situ)
- gata3: (Segmentation:10-13 somites, RNA in situ); (Segmentation:1-4 somites, RNA in situ); 1 more
- fuca1.1: (Gastrula:90%-epiboly, RNA in situ); (Gastrula:75%-epiboly, RNA in situ); 11 more
- anxa11a: (Segmentation:5-9 somites, RNA in situ); (Gastrula:90%-epiboly, RNA in situ); 11 more
- capn9: (Segmentation:10-13 somites, RNA in situ); (Segmentation:20-25 somites, RNA in situ); 11 more
- tdgf1: (Gastrula:50%-epiboly, RNA in situ); (Gastrula:Bud, RNA in situ); 4 more
- ssr1: (Pharyngula:Prim-5, RNA in situ); (Segmentation:20-25 somites, RNA in situ); 1 more
- bambib (BMP and activin membrane bound inhibitor b): (Segmentation:14-19 somites, RNA in situ); (Segmentation:10-13 somites, RNA in situ); 2 more
- zgc:101810 (zgc:101810): (Segmentation:14-19 somites, RNA in situ)
- capn2b: (Segmentation:14-19 somites, RNA in situ); (Segmentation:26+ somites, RNA in situ); 2 more
- cxcl14: (Segmentation:1-4 somites, RNA in situ); (Segmentation:10-13 somites, RNA in situ); 2 more
- galnt6: (Segmentation:20-25 somites, RNA in situ); (Segmentation:10-13 somites, RNA in situ); 11 more
- hoxd13a: (Segmentation:14-19 somites, RNA in situ)
- gipc2: (Segmentation:1-4 somites, RNA in situ); (Segmentation:14-19 somites, RNA in situ); 2 more
- bmp2b: (Segmentation:10-13 somites, RNA in situ); (Segmentation:20-25 somites, RNA in situ); 5 more
- im:7150988: (Segmentation:14-19 somites, RNA in situ); (Gastrula:Germ-ring, RNA in situ); 8 more
- c1galt1lb: (Segmentation:10-13 somites, RNA in situ); (Gastrula:Germ-ring, RNA in situ); 7 more
- wipi1: (Segmentation:14-19 somites, RNA in situ)
- gpa33a: (Segmentation:1-4 somites, RNA in situ); (Segmentation:5-9 somites, RNA in situ); 2 more
- rnf128a: (Segmentation:10-13 somites, RNA in situ); (Segmentation:14-19 somites, RNA in situ); 2 more
- noxo1a: (Segmentation:1-4 somites, RNA in situ); (Segmentation:5-9 somites, RNA in situ); 8 more
- aqp3a: (Segmentation:20-25 somites, RNA in situ); (Gastrula:Bud, RNA in situ); 8 more
- fryb (FRY microtubule binding protein b): (Gastrula:90%-epiboly, RNA in situ); (Gastrula:Germ-ring, RNA in situ); 4 more
- manf: (Segmentation:14-19 somites, RNA in situ)
- anxa1c: (Segmentation:20-25 somites, RNA in situ); (Gastrula:75%-epiboly, RNA in situ); 11 more
- pfn1: (Gastrula:Shield, RNA in situ); (Pharyngula:Prim-5, RNA in situ); 11 more
- wdr1: (Segmentation:20-25 somites, RNA in situ); (Segmentation:14-19 somites, RNA in situ); 2 more
- ampd3b: (Segmentation:14-19 somites, RNA in situ); (Segmentation:20-25 somites, RNA in situ); 2 more
- pik3r3b: (Segmentation:1-4 somites, RNA in situ); (Segmentation:5-9 somites, RNA in situ); 2 more
- surf4l: (Segmentation:20-25 somites, RNA in situ); (Segmentation:14-19 somites, RNA in situ); 2 more
- nadka (NAD kinase a): (Segmentation:5-9 somites, RNA in situ); (Segmentation:1-4 somites, RNA in situ); 2 more
- fmo5: (Segmentation:26+ somites, RNA in situ); (Segmentation:5-9 somites, RNA in situ); 5 more
- sb:cb48: (Segmentation:20-25 somites, RNA in situ); (Pharyngula:Prim-5, RNA in situ); 2 more
- rps6ka3a: (Segmentation:20-25 somites, RNA in situ); (Segmentation:14-19 somites, RNA in situ); 2 more
- cldni: (Pharyngula:Prim-5, RNA in situ); (Segmentation:5-9 somites, RNA in situ); 5 more
- colec12: (Segmentation:20-25 somites, RNA in situ); (Segmentation:26+ somites, RNA in situ); 1 more
- pitpnc1b (phosphatidylinositol transfer protein cytoplasmic 1b): (Segmentation:1-4 somites, RNA in situ); (Segmentation:5-9 somites, RNA in situ); 2 more
- sb:eu1555: (Segmentation:14-19 somites, RNA in situ); (Segmentation:1-4 somites, RNA in situ); 2 more
- nid2a: (Segmentation:20-25 somites, RNA in situ); (Segmentation:5-9 somites, RNA in situ); 5 more
- prickle1a (prickle homolog 1a): (Segmentation:14-19 somites, RNA in situ)
- serpinh1b: (Segmentation:26+ somites, RNA in situ); (Segmentation:20-25 somites, RNA in situ); 2 more
- tmed9: (Pharyngula:Prim-5, RNA in situ); (Segmentation:20-25 somites, RNA in situ); 1 more
- adka: (Segmentation:20-25 somites, RNA in situ); (Segmentation:14-19 somites, RNA in situ); 1 more
- ved: (Segmentation:10-13 somites, RNA in situ); (Segmentation:1-4 somites, RNA in situ); 1 more
- vgll4l: (Segmentation:26+ somites, RNA in situ); (Segmentation:20-25 somites, RNA in situ); 5 more
- shbg: (Gastrula:Shield, RNA in situ); (Gastrula:90%-epiboly, RNA in situ); 7 more
- b4galt4: (Segmentation:1-4 somites, RNA in situ); (Segmentation:10-13 somites, RNA in situ); 1 more
- sb:cb492: (Segmentation:10-13 somites, RNA in situ); (Segmentation:1-4 somites, RNA in situ); 1 more
- alox5b.3: (Segmentation:5-9 somites, RNA in situ); (Segmentation:1-4 somites, RNA in situ); 7 more
- sb:cb544: (Gastrula:50%-epiboly, RNA in situ); (Gastrula:Shield, RNA in situ); 8 more
- vmp1: (Segmentation:5-9 somites, RNA in situ); (Segmentation:1-4 somites, RNA in situ); 2 more
- sb:cb166: (Segmentation:5-9 somites, RNA in situ); (Segmentation:1-4 somites, RNA in situ); 1 more
- cav1 (caveolin 1): (Segmentation:14-19 somites, RNA in situ) PMID:17550965; (Segmentation:14-19 somites, RNA in situ); 1 more
- s100a10b: (Segmentation:20-25 somites, RNA in situ); (Pharyngula:Prim-5, RNA in situ); 1 more
- f11r.1: (Segmentation:1-4 somites, RNA in situ); (Segmentation:5-9 somites, RNA in situ); 1 more
- wu:fb18f06: (Segmentation:14-19 somites, RNA in situ); (Segmentation:20-25 somites, RNA in situ)
- pdlim5b: (Pharyngula:Prim-5, RNA in situ); (Segmentation:14-19 somites, RNA in situ); 2 more
- svila: (Segmentation:1-4 somites, RNA in situ); (Segmentation:5-9 somites, RNA in situ); 1 more
- dlx3b: (Segmentation:14-19 somites, RNA in situ)
- entpd1: (Segmentation:26+ somites, RNA in situ); (Pharyngula:Prim-5, RNA in situ); 1 more
- tp63: (Segmentation:14-19 somites, RNA in situ); (Segmentation:5-9 somites, RNA in situ); 2 more
- prrx1a: (Segmentation:20-25 somites, RNA in situ); (Segmentation:26+ somites, RNA in situ); 1 more
- si:ch211-217k17.8: (Segmentation:14-19 somites, RNA in situ); (Segmentation:10-13 somites, RNA in situ); 11 more
- krt8: (Segmentation:26+ somites, RNA in situ); (Gastrula:90%-epiboly, RNA in situ); 12 more
- epcam: (Segmentation:1-4 somites, RNA in situ); (Segmentation:26+ somites, RNA in situ); 11 more
- col7a1l: (Segmentation:26+ somites, RNA in situ); (Pharyngula:Prim-5, RNA in situ); 5 more
- spag1a: (Gastrula:Bud, RNA in situ); (Gastrula:Shield, RNA in situ); 4 more
- zgc:66479: (Segmentation:14-19 somites, RNA in situ)
- lsr: (Segmentation:14-19 somites, RNA in situ); (Segmentation:5-9 somites, RNA in situ); 2 more
- dnajc3a (DnaJ heat shock protein family (Hsp40) member C3a): (Pharyngula:Prim-5, RNA in situ); (Segmentation:20-25 somites, RNA in situ); 2 more
- myo1eb: (Segmentation:20-25 somites, RNA in situ); (Gastrula:75%-epiboly, RNA in situ); 11 more
- sri: (Segmentation:20-25 somites, RNA in situ); (Pharyngula:Prim-5, RNA in situ); 1 more
- lims1 (LIM zinc finger domain containing 1): (Segmentation:14-19 somites, RNA in situ); (Segmentation:10-13 somites, RNA in situ); 2 more
- llgl2: (Gastrula:Shield, RNA in situ); (Gastrula:Bud, RNA in situ); 4 more
- itga5: (Segmentation:14-19 somites, RNA in situ); (Segmentation:5-9 somites, RNA in situ); 2 more
- cebpd: (Segmentation:14-19 somites, RNA in situ)
- crtap: (Segmentation:14-19 somites, RNA in situ)
- itgb1a: (Segmentation:5-9 somites, RNA in situ) PMID:25305346; (Segmentation:26+ somites, RNA in situ) PMID:25305346
- osgn1: (Segmentation:10-13 somites, RNA in situ); (Segmentation:20-25 somites, RNA in situ); 5 more
- cnn2: (Segmentation:20-25 somites, RNA in situ)
- im:7137633: (Segmentation:14-19 somites, RNA in situ); (Segmentation:26+ somites, RNA in situ); 2 more
- fuca2: (Segmentation:14-19 somites, RNA in situ)
- mpzl2b: (Pharyngula:Prim-5, RNA in situ); (Segmentation:20-25 somites, RNA in situ); 5 more
- pycard: (Segmentation:14-19 somites, RNA in situ)
- klf4: (Segmentation:10-13 somites, immunohistochemistry) PMID:30933982; (Segmentation:5-9 somites, immunohistochemistry) PMID:30933982; 1 more
- col14a1a: (Pharyngula:Prim-5, RNA in situ); (Segmentation:26+ somites, RNA in situ); 2 more
- fmoda: (Pharyngula:Prim-5, RNA in situ); (Segmentation:26+ somites, RNA in situ); 2 more
- ankrd50l: (Segmentation:14-19 somites, RNA in situ)
- hes1: (Segmentation:1-4 somites, RNA in situ); (Segmentation:26+ somites, RNA in situ); 4 more
- si:dkey-204l11.1: (Segmentation:14-19 somites, RNA in situ) PMID:30532148
- cpne1 (copine I): (Segmentation:14-19 somites, RNA in situ); (Pharyngula:Prim-5, RNA in situ); 2 more
- oclna: (Segmentation:20-25 somites, RNA in situ); (Gastrula:Shield, RNA in situ); 11 more
- eef1a1l1: (Segmentation:20-25 somites, RNA in situ)
- vamp8: (Segmentation:14-19 somites, RNA in situ)
- arrdc1a: (Segmentation:5-9 somites, RNA in situ); (Segmentation:10-13 somites, RNA in situ); 1 more
- apoeb: (Segmentation:26+ somites, RNA in situ); (Segmentation:20-25 somites, RNA in situ); 1 more
- btg1 (BTG anti-proliferation factor 1): (Segmentation:14-19 somites, RNA in situ)
- im:7155584: (Gastrula:Bud, RNA in situ); (Gastrula:90%-epiboly, RNA in situ); 4 more
- fbxo2 (F-box protein 2): (Segmentation:5-9 somites, RNA in situ); (Segmentation:14-19 somites, RNA in situ); 2 more
- vsig10: (Segmentation:10-13 somites, RNA in situ); (Segmentation:5-9 somites, RNA in situ); 2 more
- capn2l: (Segmentation:14-19 somites, RNA in situ)
- id1: (Segmentation:10-13 somites, RNA in situ); (Segmentation:5-9 somites, RNA in situ); 1 more
- tbx2b: (Segmentation:10-13 somites, RNA in situ); (Segmentation:14-19 somites, RNA in situ); 2 more
- cgnb: (Gastrula:Germ-ring, RNA in situ); (Segmentation:10-13 somites, RNA in situ); 7 more
- cbsb: (Segmentation:14-19 somites, RNA in situ)
- calr3a: (Segmentation:14-19 somites, RNA in situ)
- jupa: (Gastrula:50%-epiboly, RNA in situ); (Gastrula:Germ-ring, RNA in situ); 11 more
